microRNA set: GAUCACC
Species: Gallus gallus
Database: miEAA, miRBase Seed family mature

microRNAs (1):
gga-miR-1720-5p
